Organism: Homo sapiens
Source: Enrichr library Rummagene signatures
Set type: gene sets mined from supplementary tables of open-access papers
Resource: https://rummagene.com/

Labelled down (1307):
BRCC3, SIN3A, CHUK, VCP, LRIG1, COL1A1, CAMK2G, PAICS, KIR3DS1, RPS2, HDAC3, PDGFRA, CDK18, CAV3, CBLIF, KRT6C, SIGLEC10, GNL3, RPL18A, APOBEC3B, ATF7, PHLDA3, CDH1, BAG2, MCF2,
U2AF1, WWP2, NTRK1, PTK2B, GDF5, HCK, HNF4A, SYNJ2BP, IGSF1, CCDC88C, NDUFA2, YWHAG, IARS1, H3C13, IQGAP1, ZNF512B, RMP64, DHX30, LMO4, C6, AHCYL1, OPTN, CSF1R, FCGR1A, GRAP2,
MEPCE, TPM1, COL5A3, UBA1, ARRB1, RUNX1, TECPR1, RPS26, FLNB, MAPK6, VAV1, YWHAE, FAF1, EZR, APOBEC3F, SPACDR, ITSN2, AGO4, KIR3DL1, CBLB, NRBP1, NHLRC1, ATXN1L, NDUFS3, BAD,
POLR2B, ACSBG2, CASP1, UBE2L3, CUL1, GAB1, RPLP2, PNMA3, HSPA8, NOP56, RPL23, TERF2IP, FGFR2, ARID2, NFYC, PLOD3, CDT1, TNFAIP3, NCOA3, MACROH2A1, RPS11, RPS15A, POLR2C, MMS19, UBE2G2,
DAB2, EMILIN1, POLB, CSF3R, BAG5, AXL, CAST, MORF4L2, APC, MAPK8, TNFSF11, YWHAZ, PRMT1, RUVBL1, TAB2, E2F1, SUCLG2, EEF1G, CSF1, CREB1, UBE4B, MTA2, PLOD2, ANAPC2, CHRAC1,
FN1, TUBA1A, THRA, KRT84, MAP3K2, SMG5, PNRC1, BBS10, ANAPC7, SPTAN1, LST1, CDH5, PRKCA, UBB, ILF3, CALM3, IFNGR2, TAL1, ANAPC16, ID2, ELAVL1, HNRNPK, LRRK1, TARBP2, BABAM1,
CHMP2B, STK10, MAD2L1, EGR1, CEBPA, CD84, NSD2, CEACAM7, DIABLO, CNBP, DPPA2, MYO1E, FLNA, MKKS, PCLAF, EPHA2, GSKIP, ACTL6A, LEPR, PDCD1, AKAP12, KCNQ4, MAPK9, MAP2K7, BTK,
SKIC8, BFAR, MET, CSK, ITGB1BP2, SRC, ITSN1, PAK2, SLC4A1, DPF2, PSG9, XIAP, ERBIN, F2RL1, NUBP2, CTBP2, PRKCZ, SPRY1, FASN, PPIF, RRS1, SP1, KIR2DS3, MYH9, VCAM1,
HSP90B1, CAT, HSPD1, MYH1, PYCARD, RPS12, HDGF, SORBS2, BAG1, POLA1, SMARCA5, CD5, EPS15, TRIM8, APP, RBM25, PARD3, SCOC, CFAP91, UBE2C, HNRNPR, EIF4A3, TEK, SPTA1, EPB41L3,
MAGEB2, FLOT1, SMARCD2, TAF6, PTTG2, FOS, SLA, EZH2, PXN, CDC73, STAT5B, AKAP11, PEX14, TSNAX, AMY1A, GNAI2, NFYB, RPF2, HIP1, PTPN22, CFLAR, MCPH1, MAP3K7, UBE2NL, PDGFRB,
PDPK2P, DRD4, CHD7, REST, CTNNB1, RPL12, GAB3, ADNP, CMSS1, WNK1, CDC37, FRS3, KIR2DL2, RAC1, ITGAV, MAP2K2, ERBB2, MSI1, IRF1, HNF1A, INSR, AKAP9, TRAF6, CEBPZ, MTPN,
DDR1, SPAG9, IL22RA1, PSMA3, HDAC4, RPL27A, ELP1, RARA, PTPN6, MYT1, NCOR1, ARHGDIA, SOCS3, BMPR2, SH2B2, SPRED2, TREML1, ATM, SMAD4, GART, NKAP, SPRY2, GAPDH, PRKACA, SRXN1,
LRRK2, RPS17, KIR2DS4, HDAC9, EFHD2, USP39, FLT1, PSMB1, OXCT1, MYBBP1A, ORC5, HIVEP1, CDC26, SIGLEC5, TLR9, HDAC2, SMARCA2, PAN2, POLR2H, GTF2F2, EIF2AK2, TCL1A, KRT2, SAMHD1, RPL21,
CUL5, RPL22, EP300, HSPA4, PSMD1, TNFRSF10C, TP53, HBB, LYN, MAGI2, H3C14, RAB4A, SGCA, AIMP2, PARK7, TAF13, KRT7, RPL24, CCNA2, FADD, ONECUT1, MRGBP, INHBB, ZNF219, S100A8,
AKAP1, SNX18, DVL3, SLAMF1, IRF8, FYB1, HSF1, RPS20, PAXIP1, KIR2DL5A, IL6ST, CCNB2, RNPS1, CDC16, CTTN, ACVR2B, SERPINB4, ARRB2, DIDO1, COIL, PPBP, PRKAR1B, SYNM, TBL3, VARS1,
EIF6, APOBEC3H, HLA-DRB1, EPHX1, SNU13, CAND1, LLGL2, CAPZB, GUCY1B1, PRKDC, VRK2, PRKD1, PIK3CA, MAGEB1, YWHAH, PDPK1, MAPK14, UBE2M, INHA, SNRPB2, RBL1, DMWD, CYBB, ACTG2, PSMD4,
ELF3, ZC3HC1, NKX3-1, RADIL, ARHGEF7, PCNA, USP8, KRT6B, GANAB, SMARCA4, SCAND1, ISG15, TOP2B, CDK20, BMP2, UCHL1, BCAR1, USP11, TOP1, RPS6, STAP2, UBL4A, CRK, MSN, NR5A1,
ATXN7, SEC23A, ARID1B, HLA-DRA, CMBL, BATF, APC2, CALCOCO2, SMYD2, CDC20, WASL, PRKAR2A, RPS14, KIR2DS1, PRKCI, NUP50, MYH6, PAF1, FPGS, CLASP2, HNRNPA1L3, RAB35, MBTD1, RBBP4, HLA-DRB5,
CEBPG, UGDH, CCDC85B, SRSF6, MORF4L1, H2AC4, TNFRSF10A, ING1, ATP1A3, NHERF2, CYP2E1, MAP3K11, UBE2E1, MYCBP, SOX2, VPS26A, PGR, KIR3DL2, TLN1, KIR2DL4, DUSP1, HADHA, GUCY1A1, GEMIN2, RPS5,
P4HA2, LEO1, CD274, REL, SMAD1, WBP4, ENO1, CCNB1, CDK2, RPS16, PRKAR1A, PTPRG, RPS21, KIT, FARSB, PSG3, GNAS, PIAS2, AKR1C4, PTPN11, NOTCH3, HSPA5, SHC1, TRIM33, TNFRSF1A,
CTSB, IGF1R, SNRPB, LAT, RBPMS, NUDCD2, LARP7, MAGI3, PTPRJ, APOBEC3D, VIM, RPTOR, LTK, RPL37A, KRT17, PARD6G, HSP90AA1, TSG101, TPR, BAZ1B, POP1, GATA1, COPS5, MYO1C, NFYA,
HIRIP3, SMAD2, TOPORS, TP63, RABEP2, SUMO1, PHLPP1, RHOA, MAP2K4, KRT10, ILK, BMF, FRAT1, TUFM, NCSTN, KRT1, PRKCQ, ABI1, NUP155, JUN, SMARCA1, MAP3K5, TNFRSF10B, AMY2B, JUNB,
HTR2A, IFTAP, IFT54, RPL15, OPRD1, ACVR1, CENPU, RB1, GPRASP1, TMOD3, BCL2L1, DDX1, SAP18, ANAPC13, HUWE1, NDUFB1, HLA-DRB3, DOK1, STAT2, USP33, AGMAT, CXCR4, CDKN2C, TIMM13, FCGR2C,
UBE2Q1, TCN2, GORASP2, BMP6, IGF2BP1, STUB1, XRCC5, CD4, NEDD4, PSAP, FEM1A, CCP110, IL7R, HRH1, PHAX, SULT1A2, IRS2, DAZAP2, TTN, JUND, CEACAM5, CASP8, CD2AP, ITGB3, SGCG,
PNMA1, PRXL2B, DNAJB1, CUBN, CSNK1A1, BATF3, YWHAB, RBM14, NDRG1, AIMP1, GRB2, NCK1, GUCY1A2, RPL14, PILRB, LCK, ADRB2, SRSF1, HSF2, CNTN2, HLA-DRB4, FBXO2, POLR2E, H2AC25, SBF1,
CDKN1B, HSD3B1, GRK5, ADRM1, RIF1, UBE2E2, PTPRB, USP4, UBE2D1, NOVA1, RHOQ, PARP1, ATXN1, GRK2, PTPRO, HBZ, INPPL1, AMY1C, PSG8, UBC, DEK, PPHLN1, BANF1, KLF1, PSMD14,
YES1, CEBPD, SPRY4, MAPK8IP1, MAGOH, NARS1, ABL1, NHERF1, SDF2, NOS1, TGFBR2, UBASH3A, MCC, MKNK2, GCN1, RACK1, EEF1A1P5, RABEP1, GPS1, SIAH2, SIT1, SYNCRIP, KCNJ3, SQSTM1, EHMT2,
DUSP16, HBE1, IFT57, RRP15, CDKN2A, CDC23, NFATC4, PBRM1, RPL37AP8, HSP90AB1, RPS26P11, CEACAM6, CSNK2A1, SCGB2A1, RPL31, RAD54B, PRLR, YY1, HLF, POU5F1B, SIGLEC14, MALT1, PSME4, MACROH2A2, TRMT2A,
FCGR2B, FAS, H3C15, HSD17B4, SIRT7, PSMC5, PPP4C, YWHAQ, FCGR1BP, SOX14, SSU72, SNCG, TEF, GSK3B, NEDD8, RPL11, BLOC1S2, KIR3DL3, TCF3, VAV2, E2F4, PRKACB, RPSA2, HNRNPA1, PURB,
M6PR, OAT, CBS, ELOC, CD19, GAPVD1, RPS23, GHR, RUNX2, RPS3, KRT9, STAG2, NR3C1, SULT1A3, NPM1, ANAPC10, SP3, MCL1, ERG, MBTPS1, PRKN, EGFR, CUL3, RPL5, HBA1,
MAP3K1, PA2G4, NOS2, SH3BGRL, KCNJ5, JKAMP, SCGB2A2, RAD18, AMY2A, F10, FCGR2A, CASP3, ETV1, RO60, DNAJA3, RPS28, ELK1, DPM1, EMD, DDAH2, MRPL58, BCL2L11, SKIL, ESR1, RAB1B,
HTR4, IDH3B, EPAS1, RPS24, HNRNPL, DHX9, PTGER4, PTK2, KIR2DL5B, FYN, PSTPIP1, GARS1, BUB1, ARID1A, CD247, STAT5A, RARG, ARRDC3, SF3A1, MED24, AKT1, MTCP1, NOLC1, RPS6KB1, PNMA8A,
PRPF31, TAF12, MIF, NOTCH1, ITCH, PTGES3, SMARCAD1, RPS3A, GEMIN5, BCL10, RPL18, RPL10A, RPL19, FZR1, PSG7, EXOC3, RPLP0P6, MAPKAP1, IL4R, KRT14, TK1, CHCHD2, PACRG, CDK1, KPNA2,
LIMS1, FBXW11, MST1R, OXR1, LY9, FASLG, HBD, RAB31, CUL2, SORBS1, BIRC8, TPH1, CTPS2, DYNC1H1, RPS13, ARAF, EGLN3, USP12, GFPT1, UBE2E3, NFKBIA, POP7, UBQLN4, ALB, HSP90B2P,
GET4, RBBP7, VHL, SRRM1, RPL7, CCKBR, UBE2N, SNRNP35, FBXO5, NKAPD1, PTTG1, HSPA9, KIR3DP1, ATF2, STAT3, MYOCD, NUCLEOLIN, ATXN2, WDR48, LSM8, ACTN1, NPEPPS, FTH1, PTEN, ACTA1,
SMARCC1, RET, ACTB, SULT1A1, DCXR, KIR2DL3, PTTG3P, KRT5, HOXB7, TUBA1C, KIR2DS2, RAB5A, TLR4, SIGLEC16, WDR62, DUSP4, CTSL, RPL13, SMAD9, H2AX, FLT3, COXFA4, OSTF1, ABCB1, TAB1,
LSM2, BLK, SUMO2, RPS25, ACVRL1, PDIA4, SH3GLB1, TUBB4B, EIF2B1, RBM15, PSMB3, TERF1, PRPF3, MAOB, PRPF40A, MPP1, SH3BP2, FCRL5, BTLA, HSP90AA4P, SLA2, CEACAM1, BMP7, PALM2AKAP2, SORBS3,
KCNK4, POLR2F, CCNE1, OAS3, MAPT, TERF2, LRIF1, AKT3, PSG1, LENG1, SFN, AR, CD40, ENG, SELE, INHBA, CD33, RAF1, ACVR1B, HDAC1, SH3GL2, CARM1, MAP3K4, IQCB1, KHDRBS1,
PPP2R1A, IRS1, COPS6, MAP3K3, SULT1A4, CRKL, DHX58, POU5F1, CSF2RB, WWP1, NDUFB9, SOS1, CDK8, RPL10L, FXR2, TUT1, NDUFS2, UBE2D3, ASAP1, SH3GL3, NFIA, SMURF1, HBG2, CLIP1, PCDHA2,
EPOR, CTR9, STRAP, CDK9, WDHD1, KRT18, CPNE1, MDC1, SEC24A, PIK3R1, SART3, BLNK, IL2, TNKS2, USP20, LCP2, ING2, GRK6, CBL, H2AC8, FTSJ1, AXIN1, BCL2, CAD, CEP126,
SMARCD1, KRT6A, NR4A1, CD38, CDKN1C, SMAD5, LSM4, TNFRSF10D, RANBP3, ZHX1, RTF1, RELA, USP15, NFATC3, AKR1C3, TRAF4, PLCG1, NFKB1, SERPINB3, HBG1, MARK4, BTRC, JAK2, ATCAY, KAT2B,
COP1, LAIR2, ERBB4, SLC12A3, EPHA8, UBE2V2, KDM5B, NEB, HSPA1L, SLAMF6, AKT2, ANAPC4, NOP58, HIF1A, KDR, RPS27A, CARD9, GSTP1, SKP2, FGR, RCOR1, INPP5D, EEF1B2, CHD3, UBASH3B,
PLK1, SMARCE1, NDUFA5, SF1, PIK3R2, SNCA, ZAP70, KIR2DP1, MDM2, GALK1, ITGA5, STAB2, MTOR, U2AF2, PUM3, HRAS, KRT8, ANAPC5, PTPRK, ITM2A, SRBD1, DUSP10, TRPV1, IDH3A, CARD11,
TYK2, NFE2, SMC4, EEF1E1, POT1, PPP3CA, RPSA, ELK4, CHCHD2P9, SIGLEC11, AHR, MAPK8IP3, TRAF2, MYH2, DAXX, GSTK1, STAT1, SOCS1, UBE2L5, RUFY1, ACIN1, COL1A2, VPS35, PARD6A, ANAPC1,
FBXO6, RPS7, CUL4B, PFKL, BRD7, HSD3B2, BUB3, CDC42, PSG6, LAIR1, DBP, DYSF, STMN1, CCAR2, JAK1, STK11, PTPRC, USP7, RPL30, ACACA, DDIT3, IKBKG, TAF11, GAB2, RPL23A,
SRM, FRG1, RPL6, ATXN3, AKR1C1, BRCA1, RBM14-RBM4, HSPA1B, PIK3CB, SOD1, IRF3, CAV1, NQO1, SENP3, MAP2K1, CTSV, LLGL1, EEF1A1, AHI1, DYNLT3, DUSP22, TFCP2, FOXO1, LSM6, SMARCD3,
HSPB1, GAB4, SMAD3, SNRPA1, BID, CREBBP, LSM7, RAB1C, CCT8, PHKG2, GPR37, EIF4E, ROS1, POU2F1, SLC25A5, TP73, RAPGEF1, NR3C2, CSNK2A3, RPL7A, PSG4, ASPM, MPIG6B, SARS2, RPLP0,
SMARCC2, S100A6, PRPF4, PAX2, COL11A1, TINF2, DBNL, UBE2W, HIVEP2, CORO1C, SH3KBP1, ARHGEF10, RPS4X, PKMYT1, MYH10, AVPR2, OLA1, ITK, SEPTIN2, SMARCB1, BCR, HSPA13, F7, AKR1C2, DDX21,
PSMA5, GNB1, DNAJC5, TRIM21, DDX47, KRT16, KIR2DL1, SUGT1, HBA2, FRS2, PNMA2, CDKN1A, RELB, ERBB3, RPS8, APOBEC3G, HDAC6, MPZL1, DYNLRB1, RPL9, RPL4, RPS27L, TULP3, S100A2, WWOX,
MYBL1, TKT, MARCHF2, FOSL2, SYK, HECTD3, EWSR1, SART1, NFATC2, DUSP8, PHF10, TBP, USP46, PARD6B, SH3BP5, TFAP4, FCRL3, EPHB1, DGKA, RPS19, PLCG2, DRAP1, SPI1, TERT, TNIK,
PRPF8, KIR2DS5, SF3A2, ZNF207, LYAR, RAC3, CAMSAP1, PFKP, MITF, NDUFB10, TNFRSF11B, PINX1, SIGLEC6, BUB1B, ITGA4, SCRIB, CKS2, SIRT1, TNNT1, USP21, HNRNPA1L2, DMBT1, TP53BP1, DNAJC13, CFTR,
USP2, GNG2, GBA1, SPTBN1, BAG3, SGK1, TUBB, MEN1, AMY1B, ACD, MED19, PHYHIP, SON, KRT79, STAM, RAD23B, GPC3, PEBP1, EDF1, SMYD3, EPM2A, MAPK3, HSP90AB3P, HSPBP1, UBE2D2,
NAP1L1, MAGEB4, CAMP, ACVR2A, FBXO27, CDC27, USP19

Gene list: PMC10019710-pone.0281637.s004.xlsx-SLE Down Hub genes-Label
Study: PMC10019710
